Organism: Homo sapiens
Source: miEAA, NPInter mature

microRNAs (1):
hsa-miR-142-3p

microRNA set: PDSS2
